Transcription factor: ZNF366 (zinc finger protein 366)
Species: Homo sapiens
Database: ChEA3 tissue library, colon
Content: genes co-expressed with the factor in samples of this tissue

Co-expressed genes (300):
FLT3, RP13-228J13.8, RPL32P1, OR2T2, C10orf71, CD207, LRRC18, CD1E, CCL22, RP11-404F10.6, SCN4B, KCTD9P1, HLA-DPA2, NR4A3, OR9Q2, MRPL37P1, LY9, XCR1, HLA-DQB2, MTND4P14, OR5M5P, PHACTR2P1, GPR183, WDFY4, FCER1A,
QRSL1P3, CIITA, TVP23A, LDLRAD4, RP1-3E10.2, MPEG1, OR10J2P, ST18, HAVCR2, PHACTR1, GPX6, DNASE1L3, OR4A14P, C17orf107, MTND5P3, CNGA4, OR8B2, OR52J1P, ANKRD66, OR2L8, MTND5P23, CLEC4F, CLEC9A, MTND1P24, ATP8B4,
RP11-212J19.1, CYSLTR2, OR6D1P, HLA-DPA1, SERPINB9, OR51F2, HLA-DPB1, MTATP6P4, TMEM273, RP11-112L18.1, OR5AU1, TTYH2, MTCO2P7, HLA-DQB1, RP11-254B13.4, NEK4P1, RP11-15J23.1, GLUD1P9, KPRP, RP3-393P12.1, HLA-DOA, OR2L2, RP11-404O13.4, OR51D1, OR7E1P,
MTND5P29, OR7K1P, OR56A3, OR5B17, RNASE13, KRT77, CD1C, CD83, OR2L5, SMR3A, RASGEF1B, SRMP1, RP11-87O11.1, OR1D3P, ZNF331, OR7E100P, GPR31, OR10C1, FGFR3P5, RP11-332E19.1, STARP1, MTCO3P4, RP11-404F10.5, ELMO1, OR51P1P,
ZNF415P1, KRT82, PDLIM1P4, RPS23P8, OR7E23P, CELA2B, NR4A2, XXBAC-BPG16N22.5, TAF9BP1, RP11-928F19.3, B3GALNT2P1, MTND1P30, KIR3DL1, MAGEC3, SLAMF7, NANOGP4, RP11-147B8.4, DOCK10, TET2, OR2T29, RP11-56P9.8, SLAMF8, OR2AT2P, FOXI2, GRK3,
TIFAB, OR8U3, CTC-327F10.1, CSF2RA, HLA-DMA, HLA-DQA1, AC011999.1, RP11-153M7.3, MTRNR2L11, EGR2, REL, DCAF8L1, CLNK, TTLL9, RCC2P7, DCDC1, VN1R21P, OR52N1, POM121L10P, RP11-326I11.1, RPS16P5, RP4-810F7.1, OR2T7, CD80, SLC24A4,
FAM180B, HLA-DRB8, IDO2, IL18BP, NEFHP1, FCGR2C, PRAMEF9, CCKBR, IGHEP2, DISC1, C10orf53, U82671.8, FAM8A6P, AC091813.2, SSX5, PRR30, NONOP2, PGAM1P7, ITIH6, HLA-DRB4, RP11-356M17.1, KLHL6, OR52E6, SPPL2C, RP11-575G13.2,
OR7E94P, C4orf36, SNX29, YBX1P8, MTCO2P23, OR8B3, CYP11A1, RP11-361A21.3, KRTAP4-2, AC008565.1, HLA-L, CTD-2132H18.5, HLA-DRA, ADGRE4P, DSE, NAPSB, ETV6, FXYD6P3, USP17L6P, RPEP2, DDX6P1, NR2E1, TSSC2, GSG1, C20orf141,
MTCO2P18, RP11-1109M24.13, SPC25, FGD2, OR7E136P, TMCC1P1, TARDBPP1, POM121L6P, RP11-253I19.4, AC139712.2, CST9LP1, SHLD2P2, ENPP1, KLHL33, RBPJP2, RP11-12A20.7, OR2AT4, HLA-DMB, OR7E129P, MTND5P35, SCIMP, ADA2, HLA-DRB9, MYCL, CRLF2,
OR2L6P, HERC2P5, BATF3, OR6C68, LPAL2, HERC2P8, PSMD8P1, MTND6P8, FMO8P, C10orf105, PIK3R6, GNGT2, ICOSLG, CD86, KLF3P1, RP11-740C1.2, TASL, CAP2P1, PRDM1, RP11-769N21.2, PLSCR2, OR5AZ1P, KRTAP29-1, OR5I1, RP11-444K7.8,
MTND1P14, CXCR4, RUFY4, YBX1P1, PHB1P2, CLEC10A, MUC15, OR51A2, PIK3CG, RP11-728D14.6, XKR9, MTND5P27, CDKL5, SLCO1A2, CYP2F1, ADAM28, GPRIN3, RP11-113K21.1, MTCYBP15, GAPDHP59, MTND2P24, AC103563.3, FKBP4P2, TRBVB, MARK2P8,
RP11-335L23.2, LA16C-60G3.7, GAPDHP53, LHFPL5, AFF3, SIGLEC10, RCVRN, DIPK1C, MTND1P11, CASS4, SIRPAP1, RP11-571F15.2, CCT6B, TNRC18P1, ARL4C, ENPP7P5, TENM4, MTRNR2L3, GPR132, SFMBT2, SPATA31D2P, RP11-44K6.5, SGK1, CD101, PTPN22
